pathological gambling
Drosophila melanogaster, Alliance of Genome Resources disease annotations

An impulse control disorder that involves the uncontrollable impulse to gamble, irrespective of the interference the behaviour has on the individual's life.

Identifier: DOID:12399
Synonyms: compulsive gambling; gambling; pathologic gambling
Parent terms: is a impulse control disorder
Evidence codes: IEA electronic annotation

Associated genes (1):
- 5-HT2B (5-hydroxytryptamine (serotonin) receptor 2B): implicated via orthology, IEA based on HTR2A (Hsa)
